Relations of Homo sapiens CACNA2D1 in MSigDB transcription factor motif sets, through Pathway Commons

CACNA2D1 has its expression controlled by FOXO1; FOXO3; FOXO4; HNF1A; LEF1; NF1.